# absent styloid process

Organism: Mus musculus
Source: Mouse Genome Informatics, Mammalian Phenotype annotations of single-gene genotypes

absence of the slender needle-like pointed projection that runs downward and slightly forward from the base of the inferior surface of the petrous portion of the temporal bone to join the tympanic portion

Genes whose perturbation gives this phenotype (2):
- Hoxa2 (homeobox A2): Hoxa2<tm1Ipc>/Hoxa2<tm1Ipc> PMID:16221728; Hoxa2<tm1(tetO)Mllo>/Hoxa2<tm1Grid> PMID:11578867
- Sh3pxd2a (SH3 and PX domains 2A): Sh3pxd2a<tm1b(EUCOMM)Wtsi>/Sh3pxd2a<tm1b(EUCOMM)Wtsi>

Identifier: MP:0008386
Parent terms: is a abnormal styloid process morphology
